Organism: Homo sapiens
Source: Enrichr library lncHUB lncRNA Co-Expression
Set type: genes whose expression correlates most with the named gene across public RNA-seq samples
Resource: https://amp.pharm.mssm.edu/lnchub/

Genes (100):
- INA (internexin neuronal intermediate filament protein alpha)
- SYN1 (synapsin I)
- SYP (synaptophysin)
- TSPYL4 (TSPY like 4)
- FAIM2 (Fas apoptotic inhibitory molecule 2)
- CAMK4 (calcium/calmodulin dependent protein kinase IV)
- TBX20 (T-box transcription factor 20)
- JPH4 (junctophilin 4)
- CNKSR2 (connector enhancer of kinase suppressor of Ras 2)
- PTPRN (protein tyrosine phosphatase receptor type N)
- CELF3 (CUGBP Elav-like family member 3)
- SLC8A2 (solute carrier family 8 member A2)
- CACNA1B (calcium voltage-gated channel subunit alpha1 B)
- UNC13A (unc-13 homolog A)
- UNC80 (unc-80 subunit of NALCN channel complex)
- SCN3B (sodium voltage-gated channel beta subunit 3)
- ADGRA1 (adhesion G protein-coupled receptor A1)
- AP3B2 (adaptor related protein complex 3 subunit beta 2)
- RAB3A (RAB3A, member RAS oncogene family)
- PRKCE (protein kinase C epsilon)
- MARCHF4 (membrane associated ring-CH-type finger 4)
- ST8SIA3 (ST8 alpha-N-acetyl-neuraminide alpha-2,8-sialyltransferase 3)
- SPOCK3 (SPARC (osteonectin), cwcv and kazal like domains proteoglycan 3)
- JAKMIP1 (janus kinase and microtubule interacting protein 1)
- SV2A (synaptic vesicle glycoprotein 2A)
- KIF3A (kinesin family member 3A)
- GPRASP2 (G protein-coupled receptor associated sorting protein 2)
- NALCN (sodium leak channel, non-selective)
- MAGEE1 (MAGE family member E1)
- ZNF365 (zinc finger protein 365)
- IDS (iduronate 2-sulfatase)
- B4GAT1 (beta-1,4-glucuronyltransferase 1)
- SLC24A2 (solute carrier family 24 member 2)
- TMEM132D (transmembrane protein 132D)
- NAP1L2 (nucleosome assembly protein 1 like 2)
- SYT4 (synaptotagmin 4)
- CHGB (chromogranin B)
- SNAP91 (synaptosome associated protein 91)
- CPLX2 (complexin 2)
- TMEM130 (transmembrane protein 130)
- SEZ6L2 (seizure related 6 homolog like 2)
- CSRNP3 (cysteine and serine rich nuclear protein 3)
- NAP1L5 (nucleosome assembly protein 1 like 5)
- ARHGEF9 (Cdc42 guanine nucleotide exchange factor 9)
- SVOP (SV2 related protein)
- CHRNB2 (cholinergic receptor nicotinic beta 2 subunit)
- GPRASP1 (G protein-coupled receptor associated sorting protein 1)
- PAK3 (p21 (RAC1) activated kinase 3)
- KIF1A (kinesin family member 1A)
- MAP1A (microtubule associated protein 1A)
- CELF4 (CUGBP Elav-like family member 4)
- STMN2 (stathmin 2)
- GABRB3 (gamma-aminobutyric acid type A receptor subunit beta3)
- APLP1 (amyloid beta precursor like protein 1)
- NEFM (neurofilament medium chain)
- STXBP1 (syntaxin binding protein 1)
- DLG4 (discs large MAGUK scaffold protein 4)
- CAMK2B (calcium/calmodulin dependent protein kinase II beta)
- GABRG2 (gamma-aminobutyric acid type A receptor subunit gamma2)
- CDK5R2 (cyclin dependent kinase 5 regulatory subunit 2)
- KCNQ2 (potassium voltage-gated channel subfamily Q member 2)
- SLC7A14 (solute carrier family 7 member 14)
- TUB (TUB bipartite transcription factor)
- SCG5 (secretogranin V)
- SYT1 (synaptotagmin 1)
- DKK3 (dickkopf Wnt signaling pathway inhibitor 3)
- NSG2 (neuronal vesicle trafficking associated 2)
- SCN8A (sodium voltage-gated channel alpha subunit 8)
- BSN (bassoon presynaptic cytomatrix protein)
- RIMS3 (regulating synaptic membrane exocytosis 3)
- FAM163B (family with sequence similarity 163 member B)
- TCEAL6 (transcription elongation factor A like 6)
- GPR61 (G protein-coupled receptor 61)
- FBXL16 (F-box and leucine rich repeat protein 16)
- CDH18 (cadherin 18)
- DPP6 (dipeptidyl peptidase like 6)
- NAPB (NSF attachment protein beta)
- RAB3C (RAB3C, member RAS oncogene family)
- ATP1A3 (ATPase Na+/K+ transporting subunit alpha 3)
- UNC79 (unc-79 subunit of NALCN channel complex)
- RIMBP2 (RIMS binding protein 2)
- MYT1L (myelin transcription factor 1 like)
- FRRS1L (ferric chelate reductase 1 like)
- NYAP1 (neuronal tyrosine phosphorylated phosphoinositide-3-kinase adaptor 1)
- WDR17 (WD repeat domain 17)
- HCN1 (hyperpolarization activated cyclic nucleotide gated potassium channel 1)
- TMEM179 (transmembrane protein 179)
- SYNJ1 (synaptojanin 1)
- TAGLN3 (transgelin 3)
- DYNC1I1 (dynein cytoplasmic 1 intermediate chain 1)
- RPH3A (rabphilin 3A)
- RFPL1 (ret finger protein like 1)
- DISP2 (dispatched RND transporter family member 2)
- PTPRN2 (protein tyrosine phosphatase receptor type N2)
- SGSM1 (small G protein signaling modulator 1)
- SCAMP5 (secretory carrier membrane protein 5)
- BTBD8 (BTB domain containing 8)
- CALM1 (calmodulin 1)
- PNMA2 (PNMA family member 2)
- NALF1 (NALCN channel auxiliary factor 1)

Gene list: TMEM132D-AS2
